SPRYD4 (Homo sapiens): relations recorded in curated interaction databases

SPRYD4 interacts with ATP5F1C (BioGRID) [PMID 27499296]; ATP5ME (BioGRID) [PMID 27499296]; ATP5MK (BioGRID) [PMID 27499296]; BCKDHA (BioGRID) [PMID 27499296]; CCL5 (IntAct/BioGRID) [PMID 28514442]; CDC34 (BioGRID) [PMID 33961781]; CHCHD2 (BioGRID) [PMID 27499296]; CIART (BioGRID) [PMID 33961781]; CLPP (BioGRID) [PMID 31056398, 32628020]; COL10A1 (BioGRID) [PMID 33961781]; COQ5 (BioGRID) [PMID 27499296]; CRBN (BioGRID) [PMID 24292625]; CS (BioGRID) [PMID 34079125]; DCAF10 (BioGRID) [PMID 33961781]; ECH1 (BioGRID) [PMID 27499296]; EEF1B2 (IntAct/BioGRID) [PMID 32296183]; FMNL2 (BioGRID) [PMID 33961781]; GATD3 (BioGRID) [PMID 32877691]; GOLGA2 (BioGRID) [PMID 33961781]; GPI (BioGRID) [PMID 27499296]; GRB2 (IntAct) [PMID 16893902]; GTF2E2 (IntAct/BioGRID) [PMID 28514442]; HOGA1 (BioGRID) [PMID 27499296]; HOXD3 (BioGRID) [PMID 33961781]; HSPD1 (IntAct/BioGRID) [PMID 29568061].
SPRYD4 interacts with IDE (BioGRID) [PMID 27499296]; KIF20A (BioGRID) [PMID 31586073]; MGST3 (IntAct) [PMID 29568061]; MOV10 (BioGRID) [PMID 22658674]; MRM1 (BioGRID) [PMID 29568061]; NUDT13 (BioGRID) [PMID 33961781]; NUMB (BioGRID) [PMID 33961781]; PDHA1 (BioGRID) [PMID 34079125]; PDK1 (IntAct/BioGRID) [PMID 29568061]; PMPCA (BioGRID) [PMID 27499296]; PMPCB (BioGRID) [PMID 27499296]; PRC1 (BioGRID) [PMID 31586073]; PTPN2 (BioGRID) [PMID 33961781]; SHMT2 (BioGRID) [PMID 22658674]; SPG11 (BioGRID) [PMID 33961781]; TRIM67 (BioGRID) [PMID 36215168]; TRMT61B (IntAct/BioGRID) [PMID 29568061]; ZDHHC21 (BioGRID) [PMID 33961781]; ZNG1A (BioGRID) [PMID 33961781].